Gene set: ARHGAP27
Species: Homo sapiens
Database: Harmonizome dataset Pathway Commons Protein-Protein Interactions
Description: Rho GTPase activating protein 27. This gene encodes a member of a large family of proteins that activate Rho-type guanosine triphosphate (GTP) metabolizing enzymes. The encoded protein may pay a role in clathrin-mediated endocytosis. Alternatively spliced transcript variants encoding multiple isoforms have been observed for this gene. [provided by RefSeq, Aug 2013] (NCBI Entrez Gene Database, 201176)
Link: http://www.ncbi.nlm.nih.gov/gene/201176
Set type: interacting protein
Association: protein-protein associations from low-throughput or high-throughput protein-protein interaction data
Measurement: association by data aggregation

Genes (4):
- CDC42 (cell division cycle 42)
- RAC1 (Rac family small GTPase 1)
- SH3KBP1 (SH3 domain containing kinase binding protein 1)
- UBC (ubiquitin C)
